Organism: Canis lupus familiaris
Source: Gene Ontology annotations
Aspect: molecular function
Evidence codes: IEA electronic annotation

Genes annotated directly: enables, IEA (20):
A0A8I3N2V9 A0A8I3NBZ4 A0A8I3NGH1 A0A8I3NVG7 A0A8I3P0E7 A0A8I3P1J5 A0A8I3P9X3 A0A8I3PK62 A0A8I3PMY7 A0A8I3PUW8 LOC483905 NKTR PPIA PPIB PPIC PPID PPIE PPIF PPIG PPIH

GO term: cyclosporin A binding
Binding to cyclosporin A, a cyclic undecapeptide that contains several N-methylated and unusual amino acids.
Identifier: GO:0016018
Parent terms: is a binding
